Organism: Caenorhabditis elegans
Source: WormEnrichr library GO Cellular Component 2018
Set type: genes annotated to a Gene Ontology cellular component

Genes (10):
- ddx-15 (Pre-mRNA-splicing factor ATP-dependent RNA helicase ddx-15;RNA helicase)
- K05C4.5 (WD_REPEATS_REGION domain-containing protein)
- nol-14 (Nucleolar protein 14)
- pro-2 (Nucleolar complex protein 2 homolog)
- sart-3 (Spliceosome associated factor 3, U4/U6 recycling protein)
- T20B12.3 (nucleolar complex associated 4)
- T22H9.1 (rRNA biogenesis protein RRP36)
- toe-1 (HEAT repeat-containing protein 1 homolog)
- utp-20 (DRIM domain-containing protein)
- Y61A9LA.10 (Bms1-type G domain-containing protein)

Set: 90S preribosome (GO:0030686)
